# lipid storage

Organism: Candidozyma auris
Source: Gene Ontology annotations
Aspect: biological process
Evidence codes: IEA electronic annotation

The accumulation and maintenance in cells or tissues of lipids, compounds soluble in organic solvents but insoluble or sparingly soluble in aqueous solvents. Lipid reserves can be accumulated during early developmental stages for mobilization and utilization at later stages of development.

Genes annotated directly: acts upstream of or within, IEA (4):
- B9J08_002975
- B9J08_005204
- B9J08_003050
- B9J08_001579

Further genes annotated to more specific terms (2):
- B9J08_002807
- B9J08_004938

Identifier: GO:0019915
Synonyms: lipid retention; retention of lipids; sequestration of lipids; storage of lipids
Parent terms: is a nutrient storage
Child terms with annotated genes: lipid droplet formation (2)
